Transcription factor: FOXK2 (forkhead box K2) (part 1 of 3)
Species: Homo sapiens
Database: UniBind robust binding sites
Method: ChIP-seq peaks with a well-placed motif match, within 1000 bases of a transcription start site; from most of the collection's experiments

Genes with a site, most supported first (7496):
ISG15 AL645608.1 CCNL2 MRPL20 SSU72 SSU72-AS1 CDK11B FO704657.1 CDK11A ENSG00000227775 GNB1 FAAP20 MORN1 RER1 PRXL2B ENSG00000289610 TTC34 TPRG1L AL513320.1 CEP104 DFFB ENSG00000226944 CAMTA1 ENSG00000237436 VAMP3
ENSG00000270330 RERE ENSG00000232912 PIK3CD UBE4B DFFA MTOR MTHFR RNU5E-1 AL021155.5 RNU5E-4P MIIP KAZN DNAJC16 NECAP2 BX284668.6 ENSG00000290122 RCC2 ENSG00000290096 UBR4 EMC1-AS1 UBXN10 PLA2G2C HP1BP3 ECE1
CDC42 ENSG00000285752 ZNF436 Y_RNA ZNF436-AS1 PITHD1 ELOA-AS1 GALE STPG1 CLIC4 SYF2 AL031432.4 STMN1 ZNF593 UBXN11 LOC124904769 ARID1A ENSG00000290006 AL512408.1 PIGV NR0B2 NUDC WDTC1 ENSG00000224311 TMEM222
IFI6 STX12 AL020997.2 PPP1R8 ENSG00000286433 RPA2 EYA3 ATP5IF1 ENSG00000290123 AL353622.2 SESN2 RCC1 TRNAU1AP EPB41 MECR MATN1-AS1 RN7SL371P PUM1 ENSG00000229167 PEF1 ENSG00000235790 AC114488.3 AL354919.1 EIF3I TMEM234
RBBP4 TSLIG1 NHSL3 AK2 PHC2 ENSG00000233246 SMIM12 AGO1 TRAPPC3 MAP7D1 EVA1B MIR6732 MEAF6 CDCA8 SF3A3 MYCBP RLF SMAP2 NFYC FOXJ3 P3H1 C1orf50 ENSG00000283580 ERMAP ATP6V0CP4
KDM4A ENSG00000284989 DMAP1 RNU5F-1 RNU5D-1 RPS8 SNORD46 AL592166.1 SNORD55 PLK3 DYNLT4 ENSG00000290041 EIF2B3 LINC01144 TESK2 ENSG00000288208 GPBP1L1 TMEM69 MAST2 RAD54L ENSG00000291138 EFCAB14-AS1 TAL1 STIL CMPK1
TTC39A EPS15-AS1 OSBPL9 NRDC BTF3L4 ZFYVE9 ORC1 PRPF38A TUT4 MAGOH MAGOH-DT TMEM59 TCEANC2 MIR4781 MRPL37 CYB5R5 MYSM1 JUN ENSG00000290013 LOC101926907 ENSG00000237352 AC093424.1 NFIA TM2D1 ATG4C
FOXD3 FOXD3-AS1 JAK1 ENSG00000288804 MIER1 DEPDC1-AS1 SRSF11 AL353771.1 ANKRD13C ANKRD13C-DT CTH ZRANB2 ZRANB2-DT LRRIQ3 FPGT FPGT-TNNI3K ACADM ENSG00000230863 RABGGTB SNORD45C SNORD45A PIGK ENSG00000289212 USP33 FUBP1
DNAJB4 AC103591.3 BCL10 ENSG00000223653 SH3GLB1 CLCA4-AS1 SELENOF ENSG00000267561 LMO4 PKN2 PKN2-AS1 GTF2B LOC105378842 EVI5 FNBP1L PTBP2 SLC71A1 ENSG00000288826 CDC14A EXTL2 SLC30A7 RNPC3 RNPC3-DT STXBP3 TMEM167B
TMEM167B-DT SORT1 ATXN7L2 EPS8L3 AL450468.2 AHCYL1 STRIP1 LOC105378895 RBM15 RBM15-AS1 LAMTOR5 LAMTOR5-AS1 CEPT1 DRAM2 DDX20 LOC101928718 ENSG00000226419 HIPK1-AS1 HIPK1 TRIM33 BCAS2 CSDE1 SIKE1 VANGL1 ATP1A1-AS1
TTF2 CD101-AS1 SEC22B NUDT17 ENSG00000244619 PEX11B GNRHR2 LIX1L-AS1 RBM8A ENSG00000280778 ENSG00000289565 TXNIP RNVU1-8 RNVU1-21 MIR5087 BOLA1 H2AC21 OTUD7B ANP32E RNU2-17P MRPS21 RPRD2 RN7SL600P GOLPH3L CTSS
SETDB1 MINDY1 PRUNE1 VPS72 PSMD4 ZNF687 ZNF687-AS1 PSMB4 POGZ CELF3 S100A2 S100A1 S100A13 CHTOP ENSG00000271853 AL162258.2 CRTC2 SLC39A1 CREB3L4 UBAP2L MIR4258 LENEP SLC50A1 THBS3 MTX1
CLK2 ENSG00000287839 GON4L KHDC4 UBQLN4 LMNA LOC124900449 SLC25A44 ENSG00000288835 NAXE GPATCH4 MRPL24 ETV3 AIM2 TAGLN2 DCAF8 DCAF8-DT PEX19 COPA NCSTN UFC1 NDUFS2 ENSG00000289141 DUSP12 ATF6
ATF6-DT ENSG00000259788 DDR2 PBX1-AS1 AL356441.1 MGST3 ALDH9A1 ENSG00000215838 ENSG00000234142 POU2F1 ENSG00000272205 MPC2 DCAF6 FIRRM METTL18 GORAB GORAB-AS1 VAMP4 DNM3 SUCO PRDX6-AS1 PRDX6 DARS2 CENPL RC3H1
RC3H1-DT RABGAP1L RABGAP1L-DT CACYBP LOC105371622 ENSG00000273062 ENSG00000289432 AXDND1 TOR1AIP1 AL353708.3 XPR1 ENSG00000270711 STX6 IER5 ENSG00000289589 GLUL RNASEL SMG7 SMG7-AS1 EDEM3 SWT1 TRMT1L TPR RO60 GLRX2
NEK7 ENSG00000290125 KIF14 PTPN7 PPP1R12B ENSG00000228288 AC098934.4 RABIF TMEM183A ATP2B4 ZC3H11A ZBED6 GOLT1A RNA5SP75 ELK4 RASSF5 CD55 CR1L CD46P1 ENSG00000203709 ENSG00000289071 C1orf74 UTP25 RCOR3 TRAF5
LINC00467 ENSG00000287033 NEK2 NEK2-DT ATF3 SMYD2 CENPF KCTD3 EPRS1 BPNT1 DUSP10 BROX AIDA LBR H3-3A ENSG00000275406 IBA57 H2AC25 H2BC26 NUP133 ENSG00000223635 ABCB10 TSNAX TSNAX-DT TSNAX-DISC1
ENSG00000287856 AL360006.1 KCNK1 ENSG00000289305 ENSG00000289057 AL160408.2 LNCATV RBM34 ENSG00000289114 RPL23AP23 TBCE LOC124904559 HEATR1 MTR FH EXO1 ENSG00000288723 SDCCAG8 CEP170 ZBTB18 ENSG00000289055 ADSS2 DRC8 ENSG00000272195 TFB2M
CNST ENSG00000226191 ENSG00000289367 WDR37 IDI1 PITRM1 KLF6 ENSG00000288755 AL513303.1 NET1 ASB13 TASOR2 PRKCQ-AS1 LOC105376387 UPF2 DHTKD1 OPTN CCDC3 ENSG00000289266 AL355870.1 RPP38 RPP38-DT PTER ST8SIA6-AS1 STAM
STAM-DT AIFM1P1 MLLT10 SKIDA1 AL358780.1 COMMD3 COMMD3-BMI1 ENSG00000228667 ENKUR THNSL1 MASTL YME1L1 LINC02652 WAC ENSG00000254635 ENSG00000232624 MTPAP MAP3K8 AL590068.1 ARHGAP12 CREM AL392046.1 ZNF33B LOC105378268 BMS1
HNRNPF ENSG00000230555 DEPP1 MARCHF8 NCOA4 ERCC6 AC069547.2 IPMK ANK3 AL592430.2 CDK1 ENSG00000289834 ARID5B JMJD1C RPL21P92 DNAJC12 AL133551.1 HNRNPH3 PBLD TET1 SUPV3L1 PPA1 EIF4EBP2 SLC29A3 DDIT4
DDIT4-AS1 ANXA7 PPP3CB PPP3CB-AS1 USP54 AC073389.1 ZSWIM8 ADK AP3M1 KAT6B RN7SL284P POLR3A RPS24 ZMIZ1-AS1 ZCCHC24 PRXL2A ENSG00000233703 GHITM LINC00858 BMPR1A AC067750.1 SNCG IFIT3 PANK1 PCGF5
CPEB3 MARCHF5 KIF11 EXOC6 AL358613.2 FRA10AC1 ENTPD1-AS1 RNA5SP324 MIR607 Metazoa_SRP ENSG00000225850 FRAT2 RRP12 AL355490.2 PI4K2A SLC25A28 ENSG00000260475 COX15 CUTC ENSG00000285932 CHUK ENSG00000227492 CWF19L1 OLMALINC ENSG00000289301
HIF1AN OGA KCNIP2-AS1 HPS6 PPRC1 ACTR1A ENSG00000166272 CNNM2 LOC107984265 SFR1 CFAP43 GSTO1 MXI1 AL360182.2 SMC3 PDCD4 ENSG00000203497 SHOC2 BBIP1 CCDC186 MIR2110 CACUL1 EIF3A ENSG00000289126 TIAL1
SEC23IP ATE1 PSTK IKZF5 ACADSB OAT AL731577.2 ENSG00000289280 AL731577.1 UROS BCCIP TUBGCP2 ZNF511 ENSG00000289568 IFITM1 PTDSS2 AC131934.1 TMEM80 RPLP2 CTSD AC068580.1 ENSG00000250644 TSPAN32 C11orf21 TSSC4
NAP1L4 ART5 ENSG00000230593 OR51T1 HBD ENSG00000229988 ENSG00000290652 HBG2 HBE1 ARFIP2 TIMM10B ENSG00000283977 MRPL17 ENSG00000291143 ZNF143 ZNF143-AS1 WEE1 RPL23AP65 ENSG00000289518 AMPD3 RNF141 IRAG1-AS1 CTR9 ZBED5 ZBED5-AS1
AC013549.3 MIR6073 C11orf58 RPS13 HPS5 GTF2H1 TMEM86A HTATIP2 METTL15 DNAJC24 DCDC1 TCP11L1 CD59 LMO2 EHF COMMD9 ALKBH3-AS1 AC087521.3 PHF21A AC116021.1 ENSG00000289990 MDK AMBRA1 CKAP5 LRP4-AS1
ARFGAP2 MADD-AS1 CELF1 MTCH2 SLC43A1 CLP1 ZDHHC5 LPXN ZFP91 ENSG00000255073 FAM111A ENSG00000255139 OSBP MRPL16 PRPF19 ENSG00000257052 TKFC DDB1 TMEM138 CYB561A3 TMEM258 FEN1 MIR611 RPS2P37 LINC02733
EEF1G TUT1 ENSG00000255508 GANAB INTS5 LBHD1 UQCC3 STX5 STX5-DT WDR74 RNU2-2 RTN3 MARK2 NAA40 COX8A ENSG00000256100 MACROD1 EHD1 ATG2A BATF2 SNX15 VPS51 ZNHIT2 AP003068.3 ENSG00000278952
SYVN1 DPF2 SLC25A45 NEAT1 ENSG00000290057 ENSG00000289259 ENSG00000279243 AP000769.6 ENSG00000290061 ZNRD2 ENSG00000260233 EHBP1L1 ENSG00000289339 ENSG00000290026 KAT5 CFL1 SART1 KLC2 LOC124902694 YIF1A AP001107.3 ENSG00000289560 BRMS1 MRPL11 CTSF
MIR3163 KDM2A POLD4 AP003419.2 GSTP1 NDUFV1 NDUFV1-DT AP003385.3 C11orf24 LOC105369363 IGHMBP2 MRPL21 SMIM38 CTTN ENSG00000246889 NUMA1 LRRC51 LRTOMT ARAP1 STARD10 MRPL48 PAAF1 COA4 UCP2 AP003717.4
C2CD3 PPME1 OR2AT4 ENSG00000284722 TSKU TSKU-AS1 RSF1 AAMDC INTS4 NDUFC2 NDUFC2-KCTD14 NARS2 ANKRD42-DT ANKRD42 CCDC90B ENSG00000255234 DLG2 TMEM126B CREBZF PICALM FZD4 FZD4-DT TMEM135 SLC36A4 SMCO4
TAF1D BKGD ENSG00000284057 MRE11 ANKRD49 FAM76B CEP57 MTMR2 MAML2 MIR1260B ARHGAP42 ARHGAP42-AS1 CEP126 TMEM123 AASDHPPT KBTBD3 CWF19L2 EXPH5 DDX10 ZC3H12C C11orf52 DIXDC1 DLAT TIMM8B SDHD
ENSG00000255292 LINC02762 RBM7 C11orf71 ENSG00000255663 REXO2 SIDT2 CEP164 AP000892.1 MPZL3 UBE4A AP001267.4 IFT46 CENATAC ENSG00000255121 RPS25 TRAPPC4 ENSG00000283704 HMBS C2CD2L HINFP DRC12 RNF26 USP2-AS1 USP2
TBCEL ZNF202 ENSG00000290080 VWA5A STT3A ENSG00000149557 CHEK1 ENSG00000288907 CCDC77 AC006205.1 RAD52 AC005343.1 TULP3 AC125807.2 FERRY3 RAD51AP1 AKAP3 NDUFA9 ENSG00000255639 LINC02443 GPR162 P3H3 ENSG00000111671 RPL13P5 C12orf57
RNU7-1 U47924.2 C3AR1 M6PR CD69 CLEC2B GABARAPL1 MAGOHB STYK1 LINC02366 CREBL2 GPR19 GPRC5D-AS1 ATF7IP RECQL GOLT1B C2CD5 ENSG00000250166 ETNK1 ETNK1-DT SOX5 BCAT1 ENSG00000255921 IRAG2 KRAS
AC087239.1 ENSG00000289928 AC022509.4 CCDC91 AC022364.1 ERGIC2 IPO8 AC012673.1 SINHCAF FLJ13224 ENSG00000276058 RPLP2P4 GXYLT1 PUS7L IRAK4 ENSG00000273015 SLC38A4-AS1 AMIGO2 PCED1B ENSG00000257906 RPAP3 ENSG00000257433 RAPGEF3 SLC48A1 HDAC7
SENP1 PFKM ASB8 DDX23 RHEBL1 ENSG00000258017 TUBA1B TUBA1C ENSG00000258101 C1QL4 TMBIM6 NCKAP5L BCDIN3D-AS1 FAIM2 RACGAP1 DIP2B LETMD1 ATG101 KRT8 KRT18 TNS2 TNS2-AS1 ITGB7 SP1 ATF7
ATF7-NPFF CALCOCO1 CBX5 HNRNPA1 ENSG00000289154 COPZ1 MIR148B ENSG00000258086 AC079313.2 PYM1 DGKA RAB5B SUOX IKZF4 RPS26 AC034102.3 MYL6B RNF41 COQ10A CS ENSG00000257303 ENSG00000274823 SPRYD4 BAZ2A NEMP1
NAB2 DCTN2 OS9 TSFM CTDSP2 GIHCG ATP23 TBK1 AC135279.4 RASSF3-AS1 TBC1D30 GNS ENSG00000288591 TMBIM4 ENSG00000228144 CAND1 DYRK2 NUP107 LOC100507250 MDM2 AC020656.2 CNOT2 PRANCR LOC124902964 ZFC3H1
THAP2 FAABTP TBC1D15 ATXN7L3B AC025257.1 PHLDA1 ENSG00000257839 BBS10 OSBPL8 ENSG00000257526 ZDHHC17 METTL25 CCDC59 ATP2B1 ATP2B1-AS1 ENSG00000274647 ENSG00000289605 BTG1 ENSG00000245904 SOCS2 SOCS2-AS1 CRADD CRADD-AS1 USP44 ELK3
CDK17 ENSG00000258846 NEDD1 BLTP3B BLTP3B-DT ARL1 CHPT1 AC010205.1 HSP90B1 TTC41P MIR3652 TXNRD1 SLC41A2 ALDH1L2 WASHC4 TMEM263 AC078929.1 CRY1 WSCD2 FICD LINC01498 ISCU TCHP ANKRD13A ENSG00000280426
PPP1CC BRAP ACAD10 MAPKAPK5 MAPKAPK5-AS1 ENSG00000292259 DDX54 RITA1 TBX3 MED13L AC079384.2 LINC00173 MAP1LC3B2 PRKAB1 PRKAB1-AS1 CIT RNU4-2 SIRT4 PLA2G1B RNF10 LOC128071547 ANAPC5 KDM2B ENSG00000256742 LINC01089
SETD1B LINC02985 VPS33A ENSG00000256861 ZCCHC8 AC127002.2 ENSG00000280138 MPHOSPH9 MTRFR SBNO1-AS1 SBNO1 MIR8072 KMT5A ZNF664 ENSG00000274874 LOC105370047 STX2 ENSG00000279283 AC137590.2 EP400P1 ZNF26 ZNF891 ZNF10 ENSG00000256825 XPO4
SKA3 MRPL57 MIPEP PCOTH MTMR6 RPL21 ENSG00000234772 ENSG00000275294 PAN3 ENSG00000261485 LINC00426 HMGB1 AL353648.1 BRCA2 ZAR1L N4BP2L2 SPART-AS1 SPART RFXAP UFM1 LINC00571 MRPS31 ELF1 TSC22D1 COG3
ZC3H13 CPB2-AS1 LCP1 LRRC63 SUCLA2 NUDT15 ITM2B DLEU2 AL137060.3 ATP7B ALG11 CKAP2 CKAP2-DT AL160254.1 BORA MZT1 DIS3 PIBF1 KLF5 UCHL3 ENSG00000261553 ENSG00000223458 FBXL3 MYCBP2-AS1 MIR17HG
MBNL2 RAP2A AL442067.3 UBAC2 UBAC2-AS1 TPP2 NAXD CARS2 ING1 PRECSIT F10-AS2 CDC16 OR4K5 PARP2 AL355075.4 RPPH1 OSGEP APEX1 ANG AL161668.1 SUPT16H LOC107984643 CHD8 TOX4 RAB2B
METTL3 ENSG00000256221 DAD1 ABHD4 AC243965.2 LRP10 ENSG00000280129 ACIN1 C14orf119 SLC7A8 RNF212B HOMEZ BCL2L2 DCAF11 NRL RABGGTA AL096870.6 AL096870.8 KHNYN CBLN3 NUBPL ENSG00000257155 EAPP SRP54 ENSG00000258704
PPP2R3C PRORP ENSG00000258790 TRAPPC6B FBXO33 LOC105370460 DORIP1 ENSG00000258633 KLHL28 TOGARAM1 MIS18BP1 RPS29 RN7SL1 LRR1 RPL36AL MGAT2 KLHDC2 RN7SL2 AL627171.1 ENSG00000282885 ARF6 VCPKMT L2HGDH DMAC2L MAP4K5
ATL1 SAV1 ENSG00000289866 TXNDC16 GPR137C ENSG00000285774 ATG14 PELI2 AL138995.1 ARID4A PSMA3-AS1 TIMM9 KIAA0586 SLC38A6 KCNH5 WDR89 LOC105370532 ESR2 AL161756.1 CHURC1-FNTB CHURC1 ATP6V1D EIF2S1 ZFP36L1 COX16
MED6 ZFYVE1 ENSG00000133961 ENTPD5 ALDH6A1 LIN52 ABCD4 YLPM1 ACYP1 ZC2HC1C TMED10 AL691403.2 AF111167.1 ENSG00000289340 BATF LINC02288 AHSA1 VIPAS39 ALKBH1 SLIRP STON2 TTC8 TDP1 NRDE2 RPS6KA5
PPP4R3A ATXN3 BTBD7 UNC79 GLRX5 SNHG10 SLC25A29 WARS1 WDR25 LINC00523 PPP2R5C HSP90AA1 WDR20 MOK TRMT61A ENSG00000260285 INF2 ZBTB42 ENSG00000279140 TEDC1 OCA2 MTMR10 ENSG00000259720 EMC7 PGBD4
EMC4 SLC12A6 AQR DPH6 DPH6-DT CDIN1 ENSG00000175779 FSIP1 LOC105370941 BMF BUB1B RPUSD2 RAD51 RAD51-AS1 GCHFR VPS18 ENSG00000251161 INO80 OIP5-AS1 RTF1 TYRO3 ENSG00000259838 TMEM87A GANC ZNF106
SNAP23 HAUS2 LRRC57 ENSG00000285942 STARD9 UBR1 CCNDBP1 AC068724.1 LOC124903478 TUBGCP4 ZSCAN29 TP53BP1 MFAP1 CTDSPL2 ENSG00000259595 EIF3J SHF AC051619.8 SLC28A2-AS1 AC051619.11 CEP152 ENSG00000259700 GALK2 COPS2 ENSG00000259467
MIR4716 GABPB1-IT1 AP4E1 ENSG00000273674 MIR4713HG ENSG00000259709 ATOSA PIGB PIGBOS1 LINC03065 TCF12-DT ALDH1A2 ADAM10 ENSG00000286897 MINDY2 MINDY2-DT ICE2 RORA-AS1 LACTB RPS27L RAB8B APH1B USP3 SNX1 CSNK1G1
PCLAF ENSG00000259316 AC100830.2 AC100830.3 PDCD7 CLPX RNU5A-1 DENND4A ENSG00000289992 TIPIN SMAD3 C15orf61 IQCH-AS1 FEM1B ENSG00000260657 ARIH1 ENSG00000261423 ADPGK UBL7 UBL7-DT NEIL1 ENSG00000275645 SNUPN IMP3 ENSG00000246877
FBXO22 ISL2 ENSG00000278991 IREB2 HYKK CHRNA5 CTSH FAH MEX3B CPEB1 SNHG21 AC105339.6 SH3GL3 ZSCAN2 SEC11A ENSG00000286505 PDE8A RN7SL346P SEMA4B AC106028.2 AC106028.4 ENSG00000272888 ENSG00000289200 ENSG00000288872 CHD2
MIR3175 NOP35P1 NR2F2 ARRDC4 TTC23 LRRC28 SNRPA1 SNRPA1-DT PCSK6 PCSK6-AS1 TM2D3 ENSG00000289028 POLR3K SNRNP25 MPG RAB40C RHBDL1 FBXL16 HAGHL AL031600.2 TELO2 CRAMP1 IFT140 AL031710.2 NUBP2
SPSB3 RPS2 ENSG00000255198 ENSG00000255513 SNORA78 ZNF598 NHERF2 TRAF7 SNORD60 SNHG19 ENSG00000281010 AMDHD2 ENSG00000260565 AC004233.3 ZNF213 ZNF213-AS1 AC108134.2 ZNF200 LINC00921 ENSG00000290183 ZNF263 TFAP4 HMOX2 NMRAL1 UBALD1
ZNF500 CARHSP1 CARHSP1-DT ATF7IP2 RMI2 LOC105371083 RSL1D1 ENSG00000263307 GSPT1 TNFRSF17 SNX29 NPIPB2 PARN NDE1 ENSG00000280429 RPS15A ARL6IP1 ENSG00000260342 TMC5 VPS35L ACSM3 REXO5 ERI2 EEF2K POLR3E
CDR2 CDR2-DT PLK1 XPO6 NFATC2IP KIF22 TAOK2 ZNF771 DCTPP1 SEPHS2 ZNF764 ZNF688 AC002310.2 SRCAP SRCAP-AS1 PHKG2 BCL7C MIR762 AC135048.2 FBXL19 FBXL19-AS1 ZNF668 ZNF646 VKORC1 ENSG00000255439
KAT8 AC135050.5 ARMC5 AC026471.1 RUSF1 RUSF1-DT ENSG00000260472 DNAJA2 DNAJA2-DT AC096996.3 SIAH1 TENT4B CHD9 RPGRIP1L FTO OGFOD1 NUDT21 MT2A HERPUD1 DRC7 KIFC3 LOC388282 GINS3 AC009118.2 SETD6
ENSG00000289004 CNOT1 ENSG00000260851 NOL3 EXOC3L1 E2F4 FBXL9P TMEM208 DPEP2 DUS2 DDX28 SLC7A6OS PRMT7 ZFP90 NIP7 COG8 LOC100420066 COG4 SF3B3 TAT-AS1 AP1G1 ATXN1L PSMD7 PSMD7-DT GLG1
CFDP1 AC009163.7 TMEM231 AC025287.2 ENSG00000166848 DYNLRB2 ENSG00000259867 GCSH ENSG00000260643 ENSG00000284512 GAN ENSG00000289067 CMIP MBTPS1 ENSG00000260018 HSDL1 DNAAF1 KLHL36 MIR5093 COX4I1 EMC8 KLHDC4 CYBA LOC101927793 ZNF778-DT
ANKRD11 ENSG00000197912 RPL13 ENSG00000200084 CDK10 LINC02166 GLOD4 MRM3 CRK INPP5K SLC43A2 RILP MIR22HG WDR81 MNT ZZEF1 CYB5D2 MYBBP1A AC118754.2 PELP1 PELP1-DT MED11 AC091153.4 PSMB6 MINK1
RNF167 SLC25A11 SPAG7 AC004771.4 DHX33 ENSG00000262099 RNASEK-C17orf49 RNASEK ASGR2 GABARAP ENSG00000279641 CLDN7 SLC2A4 AC003688.2 EIF5A CD68 MPDU1 MPDU1-AS1 ATP1B2 PER1 SNORD118 AURKB LINC00324 RPL26 ENSG00000263809
ENSG00000288750 NDEL1 PIGL UBB AC104024.4 COPS3 DRC3 TOM1L2 GID4 ATPAF2 ALKBH5 AC087164.1 SHMT1 PRPSAP2 SPECC1 DHRS7B NATD1 MAP2K3 SYPL1P2 TMEM97 TNFAIP1 IFT20 PIGS SUPT6H SDF2
RPL23A SNORD42B MIR451B MIR451A DHRS13 LOC101927018 PHF12 ENSG00000263709 TAOK1 MIR4523 NSRP1 AC104984.2 hsa-mir-423 MIR423 MIR3184 AC104984.1 ATAD5 TEFM UTP6 RFFL PEX12 GGNBP2 ENSG00000275613 AC243654.3 EPOP
LASP1 ERBB2 PGAP3 GRB7 GSDMB PSMD3 THRA WIPF2 TOP2A KRT10 JUP ODAD4 ATP6V0A1 PLEKHH3 ENSG00000267765 EZH1 AC100793.4 WNK4 CNTD1 COA3 AARSD1 BRCA1 NBR1 ENSG00000267002 LINC00910
ENSG00000288909 DHX8 LSM12 G6PC3 GRN CCDC43 ENSG00000279879 HEXIM2 ENSG00000224505 KANSL1 KANSL1-AS1 WNT3 CDC27 LRRC46 MRPL10 ENSG00000264920 SP2 ENSG00000289599 NFE2L1 NFE2L1-DT HOXB3 MIR10A CALCOCO2 SPOP ENSG00000250282
ANKRD40 ENSG00000278963 TOB1 SPAG9 MSI2 SRSF1 ENSG00000266086 ENSG00000279069 MKS1 LPO LOC105371841 TSPOAP1 SUPT4H1 LOC124904154 ENSG00000290039 RNVU1-34 RAD51C TEX14 IGBP1C SMG8 GDPD1 YPEL2 MIR4729 DHX40 VMP1
PTRH2 MIR21 TUBD1 RPS6KB1 RNFT1 RNFT1-DT HEATR6 ENSG00000267416 H3P42 APPBP2 ENSG00000259349 PPM1D BCAS3 BRIP1 INTS2 MED13 TACO1 STRADA CCDC47 DDX42 TCAM1P POLG2 DDX5 CEP95 ENSG00000271779
GNA13 ENSG00000289587 NOL11 RPL17P41 ARSG WIPI1 ABCA6 TTYH2 MGC16275 GPRC5C FDXR ENSG00000270993 SLC25A19 H3-3B UNK MIR4738 RNF157 UBALD2 PRPSAP1 ST6GALNAC1 MFSD11 SRSF2 MIR636 SEC14L1 SNHG20
SCARNA16 MIR6516 SEPTIN9 TMC6 TK1 AFMID ENSG00000267737 CBX8 EIF4A3 ENSG00000279259 SLC26A11 SGSH RNF213 TEPSIN NDUFAF8 BAHCC1 MCRIP1 PCYT2 AC132872.1 LINC01970 NARF NARF-AS2 ENSG00000279744 QTGAL USP14
CLUL1 AP001178.3 YES1 AP000894.4 ENSG00000132204 AP005262.2 NDC80 METTL4 TGIF1 ENSG00000262001 NDUFV2 ENSG00000265257 ENSG00000288939 RALBP1 CHMP1B GNAL AP005137.2 MPPE1 AP001269.4 IMPA2 SEH1L ENSG00000266969 CEP192 RNMT MIMS1
SNRPD1 RIOK3 TAF4B TRAPPC8 AC009831.1 RNF138 ENSG00000265008 MAPRE2 ZNF24 RMP24 ENSG00000278986 RPRD1A ELP2 SLC39A6 ENSG00000288917 AC091151.5 EPG5 HDHD2 SMAD2 CXXC1 AC105227.1 SMAD4 ENSG00000289868 MEX3C TCF4
LOC105372126 ENSG00000267325 ATP8B1-AS1 NEDD4L RTTN LOC105372180 PTGR3 TSHZ1 CTDP1 CTDP1-DT AC068473.5 SHC2 BSG POLRMT PTBP1 WDR18 GPX4 ENSG00000267736 MIDN PWWP3A UQCR11 ENSG00000267059 REXO1 AC012615.5 CSNK1G2
TIMM13 ENSG00000288906 TLE2 NFIC ENSG00000252408 TBXA2R PIP5K1C APBA3 MRPL54 SIRT6 ANKRD24 YJU2 ENSG00000280247 LRG1 ENSG00000267385 TIPE1 PLIN3 DUS3L NRTN NDUFA11 VMAC ENSG00000267314 ENSG00000267740 SLC25A23 TNFSF9
AC008760.2 TRIP10 GPR108 XAB2 PET100 ENSG00000268400 EVI5L MAP2K7 AC010336.1 TIMM44 AC010336.8 MARCHF2 HNRNPM ENSG00000279827 ZNF559 ZNF559-ZNF177 ZNF266 ENSG00000287275 ZNF121 EIF3G TYK2 PDE4A KRI1 DNM2 MIR638
YIPF2 TIMM29 LDLR SPC24 SWSAP1 AC024575.1 EPOR ELAVL3 ECSIT ACP5 ZNF627 ZNF441 ENSG00000214189 ENSG00000290812 ZNF791 ZNF490 WDR83OS ENSG00000269590 DHPS ENSG00000285589 FBXW9 TNPO2 AC018761.3 JUNB RTBDN
KLF1 GCDH RAD23A NFIX YJU2B ZSWIM4 DCAF15 RLN3 ASF1B ADGRL1-AS1 DDX39A AP1M1 AC020911.3 KLF2-DT EPS15L1 USE1 OCEL1 MRPL34 ABHD8 ANO8 GTPBP3 FCHO1 RPL18A ARRDC2 PIK3R2
ENSG00000268173 ENSG00000269145 MPV17L2 AC005759.1 LSM4 GDF15 MIR3189 SSBP4 ISYNA1 ELL CRTC1 COPE DDX49 ENSG00000064489 RFXANK ENSG00000213999 BORCS8 ZNF493 AC123912.2 ENSG00000274503 AC005381.1 UQCRFS1 UQCRFS1-DT POP4 URI1
DPY19L3 DPY19L3-DT AC008738.1 ENSG00000289378 LSM14A ZNF181 AC020910.5 HPN HPN-AS1 ENSG00000285526 LSR IGFLR1 LIN37 CAPNS1 ZNF566 ZNF566-AS1 AC092295.1 ZNF260 ZNF790 ZNF585A ZNF585B ZNF383 C19orf33 YIF1B PSMD8
TSLIG3C MAP4K1 EIF3K ECH1 HNRNPL SIRT2 NFKBIB FBXO17 AC011455.6 GMFG ENSG00000290031 ENSG00000288919 EID2B AC011500.3 AKT2 NUMBL HNRNPUL1 EXOSC5 BCKDHA ERFL DEDD2 ZNF526 CIC MEGF8 ZNF283
ZNF227 ZNF233 NECTIN2 TRAPPC6A BLOC1S3 ERCC2 ERCC1 RTN2 OPA3 EML2 GIPR QPCTL SNRPD2 ENSG00000267395 PNMA8A SLC1A5 AC008622.2 BBC3 LOC124904731 NAPA ENSG00000278999 AC011466.1 CARD8 CARD8-AS1 EMP3
SYNGR4 TMEM143 CYTH2 LOC105372430 LMTK3 AC022154.1 SPHK2 DBP PLEKHA4 PPP1R15A NUCB1 FTL GYS1 RUVBL2 SNRNP70 AC011450.1 PTH2 GFY PIH1D1 RPL13A RCN3 PRR12 FUZ MED25 IL4I1
ATF5 NUP62 VRK3 ZNF473 KCNC3 NR1H2 C19orf48P KLK1 KLK8 CTU1 ENSG00000267990 ENSG00000269580 ZNF175 ZNF350 ZNF615 ZNF614 ZNF766 AC010328.1 ZNF160 ENSG00000291131 MYADM NDUFA3 OSCAR MBOAT7 TSEN34
ENSG00000224579 LENG8 LENG8-AS1 NCR1 GP6 AC010327.5 AC010327.7 HSPBP1 BRSK1 U2AF2 ZSCAN5A AC006116.9 ZNF542P ZNF460 ZNF460-AS1 ZNF547 TRAPPC2B ENSG00000268133 ZNF550 ZNF671 ZNF776 ZSCAN22 LOC105372480 ZNF837 ZNF324
SLC27A5 AC012313.9 CHMP2A MZF1 RPL23AP79 ENSG00000290112 ADI1 LOC124907725 RPS7 LOC124907726 ID2-AS1 RRM2 FLJ33534 CIMIP5 E2F6 PUM2 SF3B6 FAM228B CENPO PTRHD1 ASXL2 KIF3C ADGRF3 AC013403.2 GTF3C2
GTF3C2-AS2 SUPT7L SLC4A1AP MRPL33 BABAM2 RBKS WDR43 SPAST YIPF4 TTC27 STRN HEATR5B GPATCH11 LINC02613 SRSF7 GEMIN6 SOS1 MAP4K3 AC010883.3 ZFP36L2 LINC01126 THADA LRPPRC ENSG00000288707 PPM1B
ENSG00000273106 ENSG00000285542 SRBD1 CRIPT PIGF CALM2 ENSG00000273269 BCYRN1 RN7SKP119 MSH2 ERLEC1 ENSG00000115239 TSPYL6 SPTBN1 EML6 RTN4 PPP4R3B-DT PPP4R3B PNPT1 FANCL AC007250.1 PAPOLG PUS10 PEX13 USP34
USP34-DT LOC107985767 ENSG00000289855 AC093159.1 EHBP1 AC092567.1 MDH1 WDPCP UGP2 ENSG00000289943 AFTPH ENSG00000260101 MIR4434 LINC02579 ENSG00000226756 CEP68 LINC02245 SPRED2 ETAA1 LINC01829 C1D PNO1 DNAAF10 PPP3R1 PPP3R1-AS1
AC017083.1 BMP10 AAK1 SMANTIS GMCL1 SNRNP27 MXD1 PCBP1-AS1 PCBP1 LINC01816 TIA1 ENSG00000235035 TEX261 ENSG00000258881 SMYD5 PRADC1 TPRKB DUSP11 DGUOK WBP1 MRPL53 MRPL19 SUCLG1 ENSG00000289076 TGOLN2
ENSG00000290110 AC062037.3 VAMP8 RNF181 ENSG00000288858 TMEM150A IMMT AC009309.1 KDM3A TMEM127 SNRNP200 LOC105373496 KANSL3 LMAN2L UNC50 COA5 TSGA10 LIPT1 ENSG00000273155 PDCL3 RPL31 AC016738.1 MAP4K4 TGFBRAP1 TSLIG2
ENSG00000272994 AC018802.2 LINC01885 LIMS1 RANBP2 AC114776.1 BCL2L11 POLR1B CHCHD5 CKAP2L IL37 PAX8-AS1 DDX18 INSIG2 PTPN4 RNU4ATAC ENSG00000265451 CLASP1 NIFK-AS1 TSN GYPC PLEKHB2 SMPD4BP MZT2A RAB3GAP1
UBXN4 DARS1 DARS1-AS1 HNMT QTMAN ORC4 MBD5 EPC2 MMADHC MMADHC-DT RBM43 NMI RIF1 ARL5A NR4A2 GALNT5 WDSUB1 BAZ2B-AS1 BAZ2B TANK ENSG00000224467 PSMD14-DT TTC21B NOSTRIN SSB
UBR3 ENSG00000234350 ERICH2 TLK1 DYNC1I2 SLC25A12 METAP1D DLX1 PDK1 ENSG00000225205 LINC01305 CIRSR SCRN3 ATF2 MIR933 AC096649.1 LNPK AC074286.1 NFE2L2 AC079305.1 IFT70A PRKRA ENSG00000237298 CWC22 ZC3H15
ITGAV TFPI ASNSD1 ASDURF ENSG00000286165 ENSG00000290089 STAT1 CAVIN2 ENSG00000233766 GTF3C3 COQ10B TYW5 MAIP1 BZW1 CLK1 CFLAR CASP10 CASP8 FAM117B CARF WDR12 KLF7 MIR7845 PLEKHM3 XRCC5
SMARCAL1 ENSG00000235042 TNS1 ARPC2 AAMP PNKD CTDSP1 USP37 CNOT9 LOC124906119 CNPPD1 RETREG2 ENSG00000290093 DNAJB2 SPEGNB GMPPA AC053503.5 ASIC4 FARSB FAM124B CUL3 SP140L SP100 PSMD1 ENSG00000289018
COPS7B ENSG00000289129 ESPNL HDAC4 HDAC4-AS1 ANKMY1 NEU4 AL034548.1 NRSN2-AS1 CSNK2A1 SDCBP2 SDCBP2-AS1 NSFL1C ZNF343 IDH3B ENSG00000228293 UBOX5 FASTKD5 RNF24 LINC01433 TMEM230 SHLD1 SNRPB2 AL034428.1 LINC00652
LCDR KIZ XRN2 AL117332.1 LOC284788 LINC00656 NXT1 HM13 ID1 ENSG00000289875 TTLL9 ENSG00000286311 EIF2S2 ROMO1 NFS1 RBM39 ENSG00000289872 AAR2 RAB5IF RBL1 AL136172.1 RPN2 BLCAP AL109614.1 CTNNBL1
TGM2 TOP1 SERINC3 TOMM34 CTSA NEURL2 PCIF1 AL162458.1 NCOA5 SLC35H1 LOC124904917 EYA2 ZMYND8 ENSG00000289848 DDX27 SNORD12 ENSG00000277967 SLC9A8 SNAI1 AL161937.1 LINC01275 PELATON LINC01270 RIPOR3 ADNP
